Organism: Homo sapiens
Source: DisGeNET, curated associations
Class: Disease or Syndrome

Associated genes (4):
- CFHR3 (complement factor H related 3): score 0.42; CTD; 1 papers
- CFH (complement factor H): score 0.40; CTD; 1 papers
- ACE (angiotensin I converting enzyme): score 0.32; CTD; 1 papers
- CFD (complement factor D): score 0.31; CTD; 1 papers

Disease: Meningococcal Infections
UMLS: C0025303
